GO term: MutSalpha complex
Species: Bos taurus
Database: Gene Ontology annotations
Description: A heterodimer involved in the recognition and repair of base-base and small insertion/deletion mismatches. In human the complex consists of two subunits, MSH2 and MSH6.
Identifier: GO:0032301
Synonyms: MSH2/MSH6 complex
Parent terms: is a mismatch repair complex; is a nuclear protein-containing complex
Aspect: cellular component
Evidence codes: IBA biological aspect of ancestor; IEA electronic annotation; ISS sequence or structural similarity

Genes annotated directly (2):
- MSH2 (mutS homolog 2): part of, IEA; ISS; IBA
- MSH6 (mutS homolog 6): part of, IBA; IEA
